negative regulation of digestive system process
Homo sapiens, Harmonizome dataset GO Biological Process Annotations 2025

Any process that decreases the frequency, rate or extent of a digestive system process, a physical, chemical, or biochemical process carried out by living organisms to break down ingested nutrients into components that may be easily absorbed and directed into metabolism. (Gene Ontology, GO_0060457)

Link: http://amigo.geneontology.org/amigo/term/GO:0060457
Set type: biological process
Association: gene-biological process associations from curated gene annotations
Measurement: association by literature curation

Genes (7):
DCANP1, HAMP, NEUROG1, NR1H3, PTGER3, TFF2, TIFAB
